Organism: Schizosaccharomyces pombe
Source: Gene Ontology annotations
Aspect: biological process
Evidence codes: IBA biological aspect of ancestor

Genes annotated directly (1):
- cut7 (kinesin-5 family plus-end directed microtubule motor, bimC subfamily Cut7): involved in, IBA

Further genes annotated to more specific terms (14):
- nuf2 (protein Nuf2)
- gtb1 (gamma-tubulin)
- alp14 (microtubule polymerase alp14)
- dis1 (TOG/XMAP215 microtubule plus end tracking polymerase Dis1)
- klp2 (kinesin-14 family minus-end directed microtubule motor Klp2)
- nda3 (beta-1 tubulin)
- klp9 (kinesin-6 family microtubule motor protein Klp9)
- peg1 (CLASP family microtubule-associated protein)
- alp7 (kinetochore-associated protein Alp7)
- pcp1 (gamma tubulin complex linker, pericentrin/kendrin Pcp1)
- dam1 (DASH complex subunit Dam1)
- ase1 (antiparallel microtubule cross-linking factor Ase1)
- klp5 (kinesin-8 family plus-end directed microtubule motor Klp5)
- klp6 (kinesin-8 family plus-end directed microtubule motor Klp6)

GO term: spindle elongation
The cell cycle process in which the distance is lengthened between poles of the spindle.
Identifier: GO:0051231
Parent terms: is a microtubule-based process; is a cell cycle process; part of spindle organization; part of nuclear chromosome segregation
Child terms with annotated genes: mitotic spindle elongation (15); meiotic spindle elongation (1)
